Curated Gene Ontology annotations of one organism
Evidence codes: ISS sequence or structural similarity

host cell Golgi membrane (cellular component, GO:0044178)
- GP (Envelopment polyprotein): located in, ISS

host cell endoplasmic reticulum membrane (cellular component, GO:0044167)
- GP: located in, ISS

virion membrane (cellular component, GO:0055036)
- GP: located in, ISS

Organism: Tomato spotted wilt virus (strain Regular2A)
